West Nile fever
Xenopus tropicalis, Alliance of Genome Resources disease annotations

A viral infectious disease that results in infection, has material basis in West Nile virus (Orthoflavivirus nilense), which is transmitted by Culex and transmitted by Aedes mosquitoes. The infection has symptom fever, has symptom sore throat, has symptom headache, has symptom body ache, has symptom nausea, has symptom maculopapular rash and has symptom vomiting.

Identifier: DOID:2366
Synonyms: West Nile fever meningitis; West Nile Fever meningoencephalitis; West Nile Fever Myelitis; WEST NILE VIRUS, SUSCEPTIBILITY TO
Parent terms: is a Flavivirus Infections; is a Arbovirus Encephalitis
Evidence codes: IEA electronic annotation

Associated genes (5):
- xilr2 (Ig-like receptor 2): implicated via orthology, IEA based on KIR3DS1 (Hsa)
- LOC100494223 (protein S100-B): marker via orthology, IEA based on S100B (Hsa)
- rfc1 (replication factor C subunit 1): implicated via orthology, IEA based on RFC1 (Hsa)
- ccr2 (chemokine (C-C motif) receptor 2): implicated via orthology, IEA based on CCR5 (Hsa)
- xilr1 (Ig-like receptor 1): implicated via orthology, IEA based on KIR3DS1 (Hsa)
